Disease: syndrome
Species: Saccharomyces cerevisiae S288C
Database: Alliance of Genome Resources disease annotations
Description: A disease characterized by a group of signs and symptoms that occur together and characterize a particular abnormality.
Identifier: DOID:225
Synonyms: symptom cluster; symptom clusters; syndromes
Parent terms: is a disease
Child terms with annotated genes: restless legs syndrome (6); xeroderma pigmentosum (9); Asperger syndrome (1); Usher syndrome (2); Brugada syndrome (3); Sertoli cell-only syndrome (3); Carney complex (1); Barth syndrome (3); Liddle syndrome (1); Gamstorp-Wohlfart syndrome (1); visceral heterotaxy (5); Walker-Warburg syndrome (7); orofacial cleft (20); Seckel syndrome (4); asphyxiating thoracic dystrophy (1); Aicardi-Goutieres syndrome (4); Allan-Herndon-Dudley syndrome (4); oculocutaneous albinism (9); Rh deficiency syndrome (3); arterial tortuosity syndrome (1); Arts syndrome (4); Baller-Gerold syndrome (1); fetal alcohol syndrome (1); Birk-Barel syndrome (1); Bjornstad syndrome (1); Bowen-Conradi syndrome (1); electroclinical syndrome (89); infancy electroclinical syndrome (6); ornithine translocase deficiency (1); deafness-dystonia-optic neuronopathy syndrome (2); ARC syndrome (1); Ogden syndrome (1); short QT syndrome (1); cerebral creatine deficiency syndrome (1); Kahrizi syndrome (1); CHARGE syndrome (1); Perrault syndrome (4); inclusion body myopathy with Paget disease of bone and frontotemporal dementia (4); myelodysplastic syndrome (32); cerebellar ataxia, impaired intellectual development, and dysequilibrium syndrome (2); Omenn syndrome (1); Cogan syndrome (1); CREST syndrome (1); Baraitser-Winter syndrome (1); Warburg micro syndrome (1); UV-sensitive syndrome (2); Ohdo syndrome (1); Meier-Gorlin syndrome (8); ciliopathy (8); hypoparathyroidism-retardation-dysmorphism syndrome (1); microcephaly with or without chorioretinopathy, lymphedema, or mental retardation (2); chromosomal deletion syndrome (55); chromosomal duplication syndrome (31); Cole-Carpenter syndrome (2); Kabuki syndrome (1); Perlman syndrome (1); MEDNIK syndrome (1); Warsaw breakage syndrome (1); Kufor-Rakeb syndrome (1); lethal congenital contracture syndrome (3)
Further genes annotated only to more specific terms: 821
Evidence codes: IEA electronic annotation

Associated genes (7):
- CDC42 (Rho family GTPase CDC42): implicated via orthology, IEA based on Cdc42 (Dme)
- TYE7 (Tye7p): implicated via orthology, IEA based on SREBF2 (Hsa)
- PFA3 (palmitoyltransferase PFA3): implicated via orthology, IEA based on CG1407 (Dme)
- HMS1 (Hms1p): implicated via orthology, IEA based on SREBF2 (Hsa)
- RCH1 (Rch1p): implicated via orthology, IEA based on Slc10a7 (Mmu)
- RPS23B (40S ribosomal protein uS12 RPS23B): implicated via orthology, IEA based on RpS23 (Dme)
- RPS23A (40S ribosomal protein uS12 RPS23A): implicated via orthology, IEA based on RpS23 (Dme)
